GO term: collagen type I trimer
Species: Sus scrofa
Database: Gene Ontology annotations
Description: A collagen trimer containing alpha(I) chains. The most common form of type I collagen is a heterotrimer containing two alpha1(I) chains and one alpha2(I) chain; homotrimers containing three alpha1(I) chains are also found. Type I collagen triple helices associate to form banded fibrils.
Identifier: GO:0005584
Parent terms: is a fibrillar collagen trimer
Aspect: cellular component
Evidence codes: IBA biological aspect of ancestor; IEA electronic annotation; NAS non-traceable author statement

Genes annotated directly (2):
- COL1A1 (collagen type I alpha 1 chain): part of, NAS PMID:29853175; IBA; IEA
- COL1A2 (collagen type I alpha 2 chain): part of, NAS PMID:29853175; IBA
